GO term: glyoxalase III activity
Species: Candida albicans SC5314
Database: Gene Ontology annotations
Description: Catalysis of the reaction: methylglyoxal + H2O = D-lactate.
Identifier: GO:0019172
Synonyms: (R)-lactate hydro-lyase; D-lactate dehydratase
Parent terms: is a hydro-lyase activity
Aspect: molecular function
Evidence codes: IBA biological aspect of ancestor; IDA direct assay; IMP mutant phenotype

Genes annotated directly (1):
- GLX3 (glutathione-independent methylglyoxalase): enables, IDA PMID:24302734; IMP PMID:24302734; IBA
